Organism: Aspergillus nidulans FGSC A4
Source: Gene Ontology annotations
Aspect: biological process
Evidence codes: IBA biological aspect of ancestor; IEA electronic annotation; IMP mutant phenotype

Genes annotated directly (4):
- ANIA_00372 (putative integral membrane protein): involved in, IBA
- ANIA_06752 (acyl-CoA oxidase aoxA): acts upstream of or within, IMP PMID:20043225
- farA (protein farA): acts upstream of or within, IMP PMID:16682457
- pxa1 (putative peroxisomal ABC transporter (PXA1)): involved in, IEA

GO term: long-chain fatty acid catabolic process
The chemical reactions and pathways resulting in the breakdown of a long-chain fatty acid. A long-chain fatty acid has an aliphatic tail containing 13 to 22 carbons.
Identifier: GO:0042758
Synonyms: long-chain fatty acid breakdown; long-chain fatty acid catabolism; long-chain fatty acid degradation
Parent terms: is a long-chain fatty acid metabolic process; is a fatty acid catabolic process
